Organism: Caenorhabditis elegans
Source: WormEnrichr library GO Cellular Component GeneRIF Predicted zscore
Set type: genes predicted for the term from their co-expression with genes already linked to it

Genes (200):
copd-1 srdf-3 B0261.7 kars-1 ran-4 M01F1.4 dlat-1 uba-5 skih-2 psme-3 R74.7 T24H10.4 fars-3 arp-1 mpst-1 gmps-1 Y116A8C.27 pas-4 sahd-1 app-1 scpl-4 vps-8 Y73B6BL.23 mars-1 nuo-4
mina-1 dyci-1 rml-1 cct-2 pbs-4 C30F12.2 R07B7.2 ZK1236.1 gsy-1 ttc-4 R119.3 F30F8.9 T05H10.1 oops-1 mppb-1 C34C12.8 C11D2.4 eif-2A haf-3 C05D11.1 cct-7 cchl-1 vps-26 tufm-2 taco-1
fask-1 cri-3 slc-25A51 erfa-3 mrps-15 R31.2 coq-8 pbs-6 T09F3.2 upp-1 pas-1 dhod-1 elo-1 catp-6 pges-2 ccz-1 H43I07.1 nfs-1 gtbp-1 F13D12.5 cra-1 odr-8 tkt-1 ran-3 skr-17
bath-44 pas-2 mrpl-19 sucg-1 dars-2 pitr-1 T14B4.1 tag-307 mut-14 sod-2 C04B4.2 ZK1320.9 wdr-4 C17G10.1 metl-13 chin-1 rpoa-2 pas-7 atad-3 fars-1 bckd-1B sart-3 cct-1 let-754 slc-30A9
mex-6 uba-1 spn-4 sgt-1 mspn-1 gly-13 hsp-75 enol-1 F44E7.4 mrps-35 pdhb-1 got-2.2 ymel-1 coq-1 xpo-3 dap-3 lsl-1 gars-1 F54D5.7 ric-7 zipt-7.1 zipt-11 ppgn-1 F59A3.2 eelo-2
rpn-5 adsl-1 pos-1 F52C12.2 Y37E3.17 nmrk-1 nsun-5 mrpl-4 drp-1 famh-136 ddl-3 coq-5 ima-2 algn-9 C48B4.9 ZK632.4 him-3 F56C9.3 trcs-1 pyk-1 algn-8 mccc-2 gras-1 cox-18 B0001.4
fdps-1 vpr-1 fecl-1 tars-1 F58H1.8 mrps-18C phb-2 tomm-70 mdh-2 cyk-7 ppm-1.A hmgr-1 fbxa-215 rpt-1 hrdl-1 ola-1 pfn-1 cblc-1 C32F10.8 pgk-1 bckd-1A zyg-11 K07H8.2 prmt-5 cct-6
nra-2 mrps-30 F02E9.7 trd-1 T04A8.7 pdhk-2 ZK829.7 mrps-27 tomm-40 let-630 mccc-1 tin-44 sams-3 dlst-1 F44E7.9 acl-11 vacl-14 Y69A2AR.18 F59A3.12 F46B6.6 mma-1 cox-15 arrd-13 letm-1 ipla-6

Gene list: mitochondrial inner membrane (GO:0005743)
